GO term: voltage-gated calcium channel activity involved in AV node cell action potential
Species: Gallus gallus
Database: Gene Ontology annotations
Description: Enables the transmembrane transfer of a calcium ion by a voltage-gated channel across the plasma membrane of an AV node cardiac muscle cell that contributes to the depolarization phase of an action potential. A voltage-gated channel is a channel whose open state is dependent on the voltage across the membrane in which it is embedded.
Identifier: GO:0086056
Synonyms: voltage-gated calcium channel activity involved in atrioventricular node cardiac muscle cell action potential; voltage-gated calcium channel activity involved in AV node cardiac muscle cell action potential
Parent terms: is a voltage-gated calcium channel activity involved in cardiac muscle cell action potential
Aspect: molecular function
Evidence codes: IEA electronic annotation

Genes annotated directly (2):
- CACNB2 (calcium voltage-gated channel auxiliary subunit beta 2): contributes to, IEA
- CACNA1C (calcium voltage-gated channel subunit alpha1 C): enables, IEA
